methylmalonic aciduria and homocystinuria
Homo sapiens, GenCC gene-disease validity submissions

Identifier: MONDO:0016826

Genes (2):
- ZNF143 (zinc finger protein 143): limited (autosomal recessive, ClinGen) PMID:9705341 PMID:22268977
- THAP11 (THAP domain containing 11): limited (autosomal recessive, ClinGen) PMID:28449119 PMID:31905202
